GO term: [hydroxymethylglutaryl-CoA reductase (NADPH)] kinase activity
Species: Xenopus tropicalis
Database: Gene Ontology annotations
Description: Catalysis of the reaction: [3-hydroxy-3-methylglutaryl-CoA reductase (NADPH)] + ATP = [3-hydroxy-3-methylglutaryl-CoA reductase (NADPH)] phosphate + ADP.
Identifier: GO:0047322
Parent terms: is a protein serine/threonine kinase activity
Aspect: molecular function
Evidence codes: IEA electronic annotation

Genes annotated directly (2):
- prkaa2 (protein kinase, AMP-activated, alpha 2 catalytic subunit): enables, IEA
- prkaa1 (protein kinase, AMP-activated, alpha 1 catalytic subunit): enables, IEA
